GO term: nucleosomal DNA binding
Species: Homo sapiens
Database: Gene Ontology annotations
Description: Binding to the DNA portion of a nucleosome.
Identifier: GO:0031492
Parent terms: is a chromatin DNA binding; is a nucleosome binding
Aspect: molecular function
Evidence codes: HDA high-throughput direct assay; IBA biological aspect of ancestor; IDA direct assay; IEA electronic annotation; ISS sequence or structural similarity; NAS non-traceable author statement

Genes annotated directly (26):
- CHD4 (chromodomain helicase DNA binding protein 4): contributes to, HDA PMID:16217013
- H1-8 (H1.8 linker histone): enables, ISS; IBA
- HDAC2 (histone deacetylase 2): contributes to, HDA PMID:16217013
- ACTB (actin beta): contributes to, HDA PMID:16217013
- VRK1 (VRK serine/threonine kinase 1): enables, IDA PMID:35390161
- HNRNPC (heterogeneous nuclear ribonucleoprotein C): enables, HDA PMID:16217013
- H3-5 (H3.5 histone): enables, IDA PMID:21274551
- SMARCA4 (SWI/SNF related BAF chromatin remodeling complex subunit ATPase 4): contributes to, HDA PMID:16217013
- MBD2 (methyl-CpG binding domain protein 2): contributes to, HDA PMID:16217013
- MBD3 (methyl-CpG binding domain protein 3): contributes to, HDA PMID:16217013
- SMARCB1 (SWI/SNF related BAF chromatin remodeling complex subunit B1): contributes to, HDA PMID:16217013
- SMARCC2 (SWI/SNF related BAF chromatin remodeling complex subunit C2): contributes to, HDA PMID:16217013
- RBBP4 (RB binding protein 4, chromatin remodeling factor): contributes to, HDA PMID:16217013
- H3-3A (H3.3 histone A): enables, IDA PMID:19633671
- SMARCC1 (SWI/SNF related BAF chromatin remodeling complex subunit C1): contributes to, HDA PMID:16217013
- H3Y1 (H3.Y histone 1): enables, IDA PMID:27016736
- RCC1 (regulator of chromosome condensation 1): enables, IDA PMID:17435751
- ACTL6A (actin like 6A): contributes to, HDA PMID:16217013
- H2AZ1 (H2A.Z variant histone 1): enables, IDA PMID:19633671
- HDAC1 (histone deacetylase 1): contributes to, HDA PMID:16217013
- GATAD2B (GATA zinc finger domain containing 2B): contributes to, HDA PMID:16217013
- HMGA2 (high mobility group AT-hook 2): enables, IDA PMID:17078040
- SMARCE1 (SWI/SNF related BAF chromatin remodeling complex subunit E1): contributes to, HDA PMID:16217013
- MACROH2A1 (macroH2A.1 histone): enables, IDA PMID:20008927; ISS; IEA
- SMARCD2 (SWI/SNF related BAF chromatin remodeling complex subunit D2): contributes to, HDA PMID:16217013
- MTA2 (metastasis associated 1 family member 2): contributes to, HDA PMID:16217013

Genes annotated directly: enables, IEA (5):
- HMGN4 (high mobility group nucleosomal binding domain 4)
- HMGN3 (high mobility group nucleosomal binding domain 3)
- HMGN1 (high mobility group nucleosome binding domain 1)
- HMGN2 (high mobility group nucleosomal binding domain 2)
- HMGN5 (high mobility group nucleosome binding domain 5)

Genes annotated directly: enables, IBA (10):
H1-1, H1-0, H1-10, H1-4, H1-6, H1-3, H1-9P, H1-5, H1-7, H1-2

Complexes and other annotated entities (1):
- eNoSc complex: enables, NAS PMID:18485871
